transcription export complex
Rattus norvegicus, Gene Ontology annotations

The transcription export (TREX) complex couples transcription elongation by RNA polymerase II to mRNA export. The complex associates with the polymerase and travels with it along the length of the transcribed gene. TREX is composed of the THO transcription elongation complex as well as other proteins that couple THO to mRNA export proteins. The TREX complex is known to be found in a wide range of eukaryotes, including S. cerevisiae and metazoans.

Identifier: GO:0000346
Synonyms: TREX complex
Parent terms: is a nuclear protein-containing complex
Child terms with annotated genes: THO complex part of transcription export complex (7)
Aspect: cellular component
Evidence codes: IBA biological aspect of ancestor; IEA electronic annotation; ISO sequence orthology; ISS sequence or structural similarity

Genes annotated directly (5):
- Nxf1 (nuclear RNA export factor 1): colocalizes with, ISS | part of, ISO
- Sarnp (SAP domain containing ribonucleoprotein): part of, ISS; IEA; ISO
- Thoc2 (THO complex subunit 2): part of, IEA; ISO
- Thoc6 (THO complex subunit 6): part of, IBA; ISO
- Thoc7 (THO complex subunit 7): part of, IEA; ISO

Genes annotated directly: part of, ISO (8):
- Ddx39b (DExD-box helicase 39B)
- Zc3h11a (zinc finger CCCH-type containing 11A)
- Thoc3 (THO complex subunit 3)
- LOC134485936 (zinc finger CCCH domain-containing protein 11A-like)
- Thoc1 (THO complex subunit 1)
- Thoc5 (THO complex subunit 5)
- Alyref (Aly/REF export factor)
- Chtop (chromatin target of PRMT1)

Further genes annotated to more specific terms (1):
Thoc2l
